Organism: Schizosaccharomyces pombe
Source: PomBase single-locus phenotype annotations

Genes whose perturbation gives this phenotype (3):
- SPOM_SPBC409.08 (spermine family transporter): SPBC409.08delta (deletion, cell growth assay) PMID:27188733
- prr1 (stress-responsive DNA-binding transcription factor Prr1): prr1-D418N (amino_acid_mutation, Not assayed or wild type, cell growth assay) PMID:12723602
- SPOM_SPAC9.02C (polyamine N-acetyltransferase): SPAC9.02cdelta (deletion, cell growth assay) PMID:27188733

Further genes annotated to more specific terms (105):
- aim29 (protein aim29)
- alg3 (dolichol-P-Man-dependent alpha(1-3) mannosyltransferase Alg3)
- aps1 (diadenosine 5',5'''-p1,p6-hexaphosphate hydrolase Aps1)
- atb2 (tubulin alpha 2)
- bgs2 (spore wall 1,3-beta-glucan synthase catalytic subunit Bgs2)
- bqt3 (bouquet formation protein Bqt3)
- bqt4 (integral nuclear inner membrane protein Bqt4)
- byr2 (MAP kinase kinase kinase Byr2)
- cam1 (calmodulin)
- cbh1 (CENP-B protein 1)
- cdc2 (cyclin-dependent protein kinase Cdk1/Cdc2)
- cdc48 (AAA family ATPase CDC48)
- ceo2 (inorganic diphosphatase)
- chs1 (chitin synthase I)
- cig1 (G1/S-specific B-type cyclin Cig1)
- cmp7 (ESCRT III complex subunit)
- coq10 (ubiquinone-binding protein Coq10)
- cut6 (acetyl-CoA/biotin carboxylase)
- ema19 (protein ema19)
- esc1 (transcription factor Esc1)
- eso1 (mitotic cohesin N-acetyltransferase/DNA polymerase eta Eso1 fusion protein)
- fep1 (Fe-sensing transcription factor Fep1)
- fkh1 (FKBP-type peptidyl-prolyl cis-trans isomerase Fkh1)
- fnx1 (vacuolar amino acid transmembrane transporter Fnx1)
- fsv1 (SNARE Stx8)
- gaf1 (DNA-binding transcription factor, nutrient sensing, zf-GATA-type Gaf1)
- gap1 (GTPase-activating protein Gap1)
- gbs1 (glucosidase II beta subunit Gbs1)
- gda1 (guanosine diphosphatase)
- grx1 (glutaredoxin Grx1)
- gsk3 (serine/threonine protein kinase Gsk3)
- gtr2 (RagC/D GTPase Gtr2)
- hem1 (5-aminolevulinate synthase)
- hos2 (class 1 histone deacetylase Hos2)
- kpa1 (DinB-like DNA repair polymerase kappa)
- krp1 (kexin)
- lcf1 (long-chain-fatty-acid-CoA ligase Lcf1)
- mal2 (kinetochore protein mal2)
- mbx1 (DNA-binding transcription factor, MADS-box Mbx1)
- mcm7 (DNA replication licensing factor Mcm7)
- mcs4 (response regulator Mcs4)
- mel1 (melibiase)
- mid2 (septin ring organizing protein)
- mkh1 (MEK kinase (MEKK) Mkh1)
- msa1 (RNA-binding protein Msa1)
- myp2 (Myo3-like myosin II heavy chain myp2)
- ncs1 (calcium-binding protein)
- ntp1 (alpha,alpha-trehalase Ntp1)
- nup124 (nucleoporin Nup124)
- pac2 (cAMP-independent regulatory protein Pac2)
- par2 (serine/threonine protein phosphatase PP2A regulatory subunit B-56 Par2)
- pck1 (protein kinase C (PKC)-like Pck1)
- pck2 (protein kinase C Pck2)
- pdi3 (disulfide isomerase Pdi3)
- php4 (CCAAT-binding factor complex repressor Php4)
- phx1 (DNA-binding transcription factor, stationary phase-specific Phx1)
- pin1 (peptidyl-prolyl cis-trans isomerase Pin1)
- pka1 (cAMP-dependent protein kinase catalytic subunit Pka1)
- pku70 (Ku domain protein Pku70)
- pma1 (P3-type proton ATPase Pma1)
- pmc1 (P2 type calcium transporting P-type ATPase Pmc1)
- pmr1 (P-type calcium transport ATPase Pmr1)
- pmt1 (DNA methyltransferase)
- pom2 (DYRK family protein kinase Pom2)
- ppa2 (serine/threonine protein phosphatase PP2A catalytic subunit Ppa2)
- ppk9 (serine/threonine protein kinase Ppk9)
- pyp1 (protein tyrosine phosphatase Pyp1)
- pyp2 (protein tyrosine phosphatase Pyp2)
- pyp3 (protein tyrosine phosphatase Pyp3)
- pzh1 (serine/threonine protein phosphatase Pzh1)
- rad9 (checkpoint clamp complex protein Rad9)
- ras1 (GTPase Ras1)
- rcd1 (CCR4-NOT complex subunit Rcd1)
- rec15 (meiotic recombination protein Rec15)
- rev1 (deoxycytidyl transferase Rev1)
- rev3 (DNA polymerase zeta catalytic subunit Rev3)
- rpb7 (DNA-directed RNA polymerase II subunit Rpb7)
- rpn12 (proteasome regulatory particle lid subunit RPN12)
- rqh1 (RecQ type DNA helicase Rqh1)
- rum1 (CDK inhibitor Rum1)
- sck1 (serine/threonine protein kinase S6K family Sck1)
- sec13 (GATOR2-SEACAT complex/COPII-coated vesicle component/nuclear pore outer ring WD repeat protein Sec13)
- sod2 (manganese superoxide dismutase)
- spd2 (ribonucleotide reductase (RNR) inhibitor family)
- spo14 (GDP/GTP exchange factor Spo14)
- spo3 (sporulation protein Spo3)
- spo6 (Spo4-Spo6 kinase complex regulatory subunit Spo6)
- SPOM_SPBC713.14C (uncharacterized protein)
- SPOM_SPBC887.16 (uncharacterized protein)
- srw1 (substrate-specific mitotic G1 APC coactivator Srw1/Ste9)
- ssp2 (AMP-activated serine/threonine-protein kinase catalytic subunit Ssp2)
- sty1 (mitogen-activated protein kinase Sty1)
- taz1 (telomere length regulator)
- tfx1 (translin family protein)
- top1 (DNA topoisomerase I)
- tor1 (TORC2 serine/threonine protein kinase Tor1)
- tor2 (TORC1 serine/threonine protein kinase Tor2)
- tpp1 (trehalose-6-phosphate phosphatase Tpp1)
- tps1 (alpha,alpha-trehalose-phosphate synthase (UDP-forming))
- tsn1 (translin)
- txl1 (thioredoxin-1-like protein Txl1)
- urg1 (GTP cyclohydrolase II)
- wis1 (mitogen-activated protein kinase kinase Wis1)
- ypt2 (GTPase Ypt2)
- zas1 (transcription regulator Zas1)

Phenotype: normal cell population growth rate
A cell population phenotype in which a population of cells grows at the same rate as wild type.
Identifier: FYPO:0001419
Parent terms: is a viable cell population
Child terms with annotated genes: normal vegetative cell population growth rate (105)
